Gene set: regulation of glycolytic process
Species: Homo sapiens
Database: Harmonizome dataset GO Biological Process Annotations 2023
Description: Any process that modulates the frequency, rate or extent of glycolysis. (Gene Ontology, GO_0006110)
Link: http://amigo.geneontology.org/amigo/term/GO_0006110
Set type: biological process
Association: gene-biological process associations from curated gene annotations
Measurement: association by literature curation

Genes (41):
ACTN3, APP, ARL2, ARNT, CBFA2T3, EIF6, EP300, FBP1, FLCN, GAPDHS, GCK, GIT1, HDAC4, HIF1A, IFNG, IGF1, INS, INSR, JMJD8, MLST8, MLXIPL, MTOR, NCOR1, NUPR1, OGT,
P2RX7, PGAM1, PPARA, PRKAA1, PRKAA2, PRKAG1, PRKAG2, PRXL2C, PSEN1, RPTOR, SIRT6, SLC2A6, SLC4A4, TIGAR, ZBTB20, ZBTB7A
